Gene list: Silique
Species: Homo sapiens
Database: Enrichr library Jensen TISSUES
Set type: genes or proteins expressed in a tissue or cell type
Resource: http://tissues.jensenlab.org/

Genes (14):
ADK, ANAPC1, ANAPC11, ANAPC13, ATP11B, CDC26, LCE1A, PARTICL, RPL23, RPL23A, SLC25A15, SUPT16H, TRW-CCA7, UQCRB
